Organism: Mus musculus
Source: Gene Ontology annotations
Aspect: molecular function
Evidence codes: IEA electronic annotation; ISO sequence orthology; ISS sequence or structural similarity

Genes annotated directly (1):
- Slc39a4: enables, ISS; IEA; ISO

GO term: zinc ion sensor activity
Binding to and responding, e.g. by conformational change, to changes in the cellular level of zinc.
Identifier: GO:0106219
Parent terms: is a metal ion sensor activity
